Organism: Xenopus tropicalis
Source: Gene Ontology annotations
Aspect: molecular function
Evidence codes: IEA electronic annotation

Genes annotated directly (1):
- ifng (interferon gamma): enables, IEA

GO term: type II interferon receptor binding
Binding to a type II interferon receptor. Type II interferon is also known as interferon-gamma.
Identifier: GO:0005133
Synonyms: interferon-gamma receptor binding
Parent terms: is a cytokine receptor binding
